Organism: Caenorhabditis elegans
Source: WormBase anatomy annotations

Genes expressed here (5):
- elt-6 (Transcription factor elt-6): WBPaper00004833
- attf-4 (AT hook-containing protein attf-4): WBPaper00040986 | enriched, WBPaper00061340
- ttx-3 (LIM/homeobox protein ttx-3): WBPaper00040986 | enriched, WBPaper00061340
- hcp-3 (Histone H3-like centromeric protein hcp-3): uncertain, WBPaper00005281
- egl-18 (Putative transcription factor egl-18): WBPaper00004833 | enriched, WBPaper00061340

Genes expressed here: enriched, WBPaper00061340 (296):
2L52.1, abhd-14, agef-1, AH9.3, anoh-2, asfl-1, ast-1, atg-9, athp-1, B0041.11, B0205.5, B0222.10, B0432.10, B0507.7, bath-38, bath-5, brd-1, C01A2.1, C01G10.6, C02B10.3, C02B10.4, C03D6.9, C05G5.5, C07H4.1, C08F1.10,
C08F1.6, C09D4.1, C09H10.4, C15B12.9, C16C4.18, C24H12.1, C26B9.1, C29E4.10, C34F6.7, C40A11.3, C40A11.4, C40A11.6, C42D4.18, C43D7.8, C46C11.4, C47D12.4, C48D1.1, cab-1, cank-26, cav-1, ccep-135, cdc-25.2, cdh-3, cdh-4, ceh-43,
ceh-44, ceh-87, ces-1, cest-7, cfz-2, chdh-1, citk-1, clec-266, cls-3, cnt-2, col-8, col-86, cutl-20, cutl-9, cya-1, cyn-10, daf-8, damt-1, del-4, dhs-24, dro-1, E01G4.5, eak-4, EEED8.15, egl-1,
egl-46, erg-28, F08C6.5, F08D12.3, F08D12.4, F10C1.9, F13G3.6, F15A4.2, F17A9.4, F20C5.6, F21D5.9, F26A1.1, F26F12.3, F26F4.8, F29G9.1, F30B5.11, F31E8.5, F34D6.1, F35D2.3, F35G2.1, F36H5.4, F37D6.4, F38B6.6, F39F10.3, F40G9.15,
F40G9.18, F40G9.5, F40G9.6, F45C12.17, F46C3.7, F48E3.6, F48E8.8, F49E2.5, F52B5.7, F53A2.1, F53H2.1, F55C9.14, F55C9.15, fan-1, fbxb-100, fbxb-101, fbxb-102, fbxb-105, fbxb-108, fbxb-11, fbxb-111, fbxb-115, fbxb-37, fbxb-39, fbxb-42,
fbxb-43, fbxb-44, fbxb-45, fbxb-50, fbxb-54, fbxb-63, fbxb-66, fbxb-7, fbxb-78, fbxb-91, fbxc-19, flcn-1, fld-1, flh-3, frm-4, gem-4, gogo-1, ham-1, her-1, hil-2, hil-7, his-24, his-57, hlh-14, hlh-2,
hlh-3, hmg-1.1, hmg-11, igcm-3, igcm-4, K01G5.10, kmo-2, knl-2, lem-3, lotr-1, lron-11, M01D1.12, M199.2, mab-20, met-1, mff-2, mib-1, mis-12, mtl-1, nfyb-1, nlr-1, nop-1, npp-26, nrfl-1, oac-43,
oac-45, pak-2, pei-2, pgp-4, pigk-1, pigo-1, pigu-1, pik-1, pop-1, ptr-22, R04E5.9, R11G1.2, R13H4.5, rab-18, rabn-5, rde-8, ref-2, rei-1, rnst-2, rsa-2, sdz-10, sdz-14, sdz-18, sdz-9, sft-1,
sgo-1, skr-19, skr-20, skr-21, sld-5, smcl-1, smrd-1, soem-1, spe-43, sqv-8, srh-173, srlf-31, sto-1, str-81, swsn-9, sysm-1, T02C1.2, T02E1.8, T04F8.9, T05A7.3, T05A7.6, T10E9.14, T16A1.10, T23F2.4, T24B8.4,
T24D1.2, T25D3.3, T27A1.2, T28A11.22, T28B8.1, tab-1, taf-1, taf-5, tag-68, tcl-2, tiar-2, tmed-13, tric-1B.2, tsen-34, tub-2, ucp-4, ugt-50, unc-116, W03D8.3, W03H9.2, W04A8.1, W04A8.2, W04A8.3, W04A8.4, W04A8.5,
W04C9.5, W05B10.4, W08E12.9, W10D9.1, wdr-37, wrm-1, Y105C5A.1268, Y106G6H.14, Y116F11A.1, Y116F11A.3, Y116F11A.6, Y11D7A.3, Y11D7A.7, Y11D7A.8, Y17G9B.11, Y17G9B.2, Y17G9B.8, Y19D2B.2, Y37E11AM.2, Y43B11AL.1, Y43F8B.19, Y43F8B.7, Y45G5AM.7, Y46G5A.7, Y46G5A.8,
Y47G6A.31, Y49E10.30, Y50D7A.1, Y50D7A.10, Y51H7C.15, Y53C10A.10, Y54F10BM.9, Y57G11C.1144, Y57G11C.46, Y58A7A.4, Y58A7A.5, Y6B3B.9, Y75B8A.18, Y75B8A.33, Y80D3A.8, zag-1, ZK402.1, ZK795.2, ZK816.1, ZK930.6, ztf-25

Structure: ABalaaaala
embryonic cell
Identifier: WBbt:0005966
Parent terms: is a embryonic cell
